# Group I intron splicing

Organism: Candida parapsilosis CDC317
Source: Gene Ontology annotations
Aspect: biological process
Evidence codes: IEA electronic annotation

The splicing of Group I introns. This occurs by a ribozymic mechanism where the intron sequence forms a distinct 3D structure, characteristic of Group I introns and involved in determining the locations of the splice sites (there do not appear to be consensus splice site sequences) as well as having a role in catalyzing the splicing reactions, though protein factors are also required in vivo. Splicing occurs by a series of two transesterification reactions, generally with exogenous guanosine as the initiating nucleophile. The intron is excised as a linear piece (though it may subsequently circularize).

Genes annotated directly (1):
- CPAR2_103060 (uncharacterized protein): acts upstream of or within, IEA

Identifier: GO:0000372
Parent terms: is a RNA splicing, via transesterification reactions with guanosine as nucleophile
